Organism: Homo sapiens
Source: miEAA, miRTarBase mature

microRNAs (4):
hsa-let-7f-1-3p hsa-miR-1-3p hsa-miR-155-5p hsa-miR-331-3p

microRNA set: MECR
